Gene list: GOMF_RETINOL_O_FATTY_ACYLTRANSFERASE_ACTIVITY
Species: Homo sapiens
Database: MSigDB 2026.2.Hs, GO molecular function
Description: retinol O-fatty-acyltransferase activity
Exact source: GO:0050252

Members (5):
AWAT2, PNPLA4, DGAT2, DGAT1, MOGAT3
